# regulation of root hair elongation

Organism: Arabidopsis thaliana
Source: Gene Ontology annotations
Aspect: biological process
Evidence codes: IMP mutant phenotype

Any process that modulates the frequency, rate or extent of root hair elongation.

Genes annotated directly (2):
- AT4G17810 (C2H2 and C2HC zinc fingers superfamily protein): acts upstream of or within, IMP PMID:31732703
- NAC032 (NAC domain containing protein 32): acts upstream of or within, IMP PMID:31388054

Further genes annotated to more specific terms (1):
SPI

Identifier: GO:1902890
Parent terms: is a regulation of cell growth; is a regulation of developmental growth
Regulates: regulates root hair elongation
Child terms with annotated genes: positive regulation of root hair elongation (1)
